Organism: Homo sapiens
Source: GeneSigDB
Tissue: Breast
Study organism: Human
Platform: Agilent_HumanGenome
Source paper: PMID 18438415, SuppData1

Genes (158):
AC008074.1, AC090579.1, AC116614.1, ACTG2, ADGRF1, ADGRG1, ADM, ADRA2A, AE000661.28, AF146191.4, AL357374.1, AMD1, AQP9, AR, AREG, ASPM, ATG5, AZIN1, B3GNT5, BCAN, CALB2, CAPS, CCL13, CCN5, CD2,
CD247, CD3D, CD48, CD52, CD8A, CDCA7, CENPF, CENPW, CHEK1, CHML, CLEC4E, CLIP4, COA6, COTL1, CRY1, CT83, CTSV, CXCL1, CXCL14, CXCL8, CYBB, CYTH3, E2F8, ECT2, EDN1,
EPCAM, ESR1, F2RL2, FAXC, FGF18, FRZB, GALNT3, GBP5, GIMAP5, GJD4, GK, GRB14, GREB1, GTF3C6, GZMA, GZMB, H1-2, HCST, HLA-A, HLA-F, HOXA10, HTATIP2, IL10RA, IL4I1, IQGAP3,
ITGB8, ITGBL1, KCNK5, KIF18B, KLF8, KRT23, KYNU, LACTB2, LAP3, LCN2, LCP1, LRRCC1, MEI1, MIR99AHG, MMP1, MMP12, MMP7, MRAP2, MS4A4A, MTFR2, MTRES1, MYBL1, MZT1, NCAPG, NCF2,
NDC80, OGN, OIP5, ORMDL1, PDCD7, PERP, PIP, PLA2G7, PLAAT1, PLEK, PRND, PSMD11, RAI2, RCAN1, RDH10, RIOK3, RIPK4, ROPN1B, RP11-209A2.1, RUNX3, S100A7, S100A8, S100A9, S100P, SACK1D,
SCARNA18, SCEL, SCGB2A2, SCRG1, SGO1, SHC4, SLAIN1, SLC30A5, SLC40A1, SLPI, SNORA26, SOAT1, SORCS2, SPNS2, SPP1, SQLE, SRPK1, STK24, STK38L, SUSD3, TCEA3, TFEC, TFF1, TFF3, THEMIS2,
TLN2, TRBC2, UBE2C, UGGT1, VGLL1, XCL1, ZHX2, ZNF165

Signature: Breast_Finak08_164genes
Supplementary Data: LIMMA analysis for the genes differentially expressed between outcome-associated clusters
